GO term: L-methionine salvage
Species: Candida tropicalis MYA-3404
Database: Gene Ontology annotations
Description: Any process that generates L-methionine from derivatives of it, without de novo synthesis.
Identifier: GO:0071267
Parent terms: is a amino acid salvage; is a L-methionine biosynthetic process
Aspect: biological process
Evidence codes: IEA electronic annotation

Genes annotated directly (1):
- CTRG_05546 (methylthioribulose 1-phosphate dehydratase): acts upstream of or within, IEA
